Organism: Homo sapiens
Source: miEAA, miRTarBase mature

microRNAs (46):
hsa-miR-766-5p, hsa-miR-552-3p, hsa-miR-3177-5p, hsa-miR-9-3p, hsa-miR-5681a, hsa-miR-4706, hsa-miR-1-3p, hsa-miR-1909-3p, hsa-miR-638, hsa-miR-4264, hsa-miR-619-5p, hsa-miR-302a-5p, hsa-miR-320a-3p, hsa-miR-4429, hsa-miR-4521, hsa-miR-1247-3p, hsa-miR-320c, hsa-miR-4753-5p, hsa-miR-769-3p, hsa-miR-6722-3p, hsa-miR-6730-5p, hsa-miR-519c-3p, hsa-miR-488-3p, hsa-miR-4713-3p, hsa-miR-450b-3p,
hsa-miR-4485-5p, hsa-miR-484, hsa-miR-6132, hsa-miR-1205, hsa-miR-5692a, hsa-miR-7106-5p, hsa-miR-622, hsa-miR-6800-5p, hsa-miR-6778-3p, hsa-miR-6802-5p, hsa-miR-519b-3p, hsa-miR-320d, hsa-let-7g-3p, hsa-miR-423-3p, hsa-miR-6825-5p, hsa-miR-661, hsa-miR-6506-5p, hsa-let-7a-2-3p, hsa-miR-519a-3p, hsa-miR-320b, hsa-miR-6836-5p

microRNA set: ABHD12
